Gene list: Lipocalin/cytosolic fatty-acid binding domain
Species: Homo sapiens
Database: Harmonizome dataset InterPro Predicted Protein Domain Annotations
Link: https://www.ebi.ac.uk/interpro/entry/IPR000566
Set type: protein domain
Association: protein-protein domain associations by sequence similarity to domain signatures
Measurement: association by computational motif search

Genes (32):
- AMBP (alpha-1-microglobulin/bikunin precursor)
- APOD (apolipoprotein D)
- C8G (complement C8 gamma chain)
- CRABP1 (cellular retinoic acid binding protein 1)
- CRABP2 (cellular retinoic acid binding protein 2)
- FABP12 (fatty acid binding protein 12)
- FABP2 (fatty acid binding protein 2)
- FABP3 (fatty acid binding protein 3)
- FABP4 (fatty acid binding protein 4)
- FABP5 (fatty acid binding protein 5)
- FABP7 (fatty acid binding protein 7)
- FABP9 (fatty acid binding protein 9)
- LCN1 (lipocalin 1)
- LCN12 (lipocalin 12)
- LCN15 (lipocalin 15)
- LCN2 (lipocalin 2)
- LCN6 (lipocalin 6)
- LCN8 (lipocalin 8)
- LCN9 (lipocalin 9)
- LCNL1 (lipocalin like 1)
- OBP2A (odorant binding protein 2A)
- OBP2B (odorant binding protein 2B)
- ORM1 (orosomucoid 1)
- ORM2 (orosomucoid 2)
- PAEP (progestagen associated endometrial protein)
- PMP2 (peripheral myelin protein 2)
- PTGDS (prostaglandin D2 synthase)
- RBP1 (retinol binding protein 1)
- RBP2 (retinol binding protein 2)
- RBP4 (retinol binding protein 4)
- RBP5 (retinol binding protein 5)
- RBP7 (retinol binding protein 7)
